GO term: 1-phosphatidylinositol 4-kinase activity
Species: Rattus norvegicus
Database: Gene Ontology annotations
Description: Catalysis of the reaction: a 1-phosphatidyl-1D-myo-inositol + ATP = a 1-phosphatidyl-1D-myo-inositol 4-phosphate + ADP + H+.
Identifier: GO:0004430
Synonyms: phosphatidylinositol 4-kinase activity; PI 4-kinase activity; PI4-kinase activity; PI4K; PI4K-alpha activity; PtdIns-4-kinase activity
Parent terms: is a phosphatidylinositol kinase activity
Aspect: molecular function
Evidence codes: EXP inferred from experiment; IBA biological aspect of ancestor; IDA direct assay; IEA electronic annotation; ISO sequence orthology; ISS sequence or structural similarity; TAS traceable author statement

Genes annotated directly (4):
- Pi4k2a (phosphatidylinositol 4-kinase type 2 alpha): enables, EXP PMID:11244087; IDA PMID:12646710; IEA; IBA; 1 more
- Pi4kb (phosphatidylinositol 4-kinase beta): enables, TAS PMID:12009430; IDA PMID:8973579; IEA; IBA; 1 more
- Pi4ka (phosphatidylinositol 4-kinase alpha): enables, IDA PMID:8662589; IEA; IBA; ISO
- Pi4k2b (phosphatidylinositol 4-kinase type 2 beta): enables, IEA; ISS; IBA; ISO

Shown not to apply (1):
- Pik3c2g (phosphatidylinositol-4-phosphate 3-kinase, catalytic subunit type 2 gamma): enables, IDA PMID:9516481
